Organism: Mus musculus
Source: miEAA, miRPathDB GO Biological process mature

microRNAs (5):
mmu-miR-151-3p, mmu-miR-1a-3p, mmu-miR-463-3p, mmu-miR-206-3p, mmu-miR-378b

microRNA set: cellular response to organonitrogen compound
